Set: Regulation of Cytokine Production Involved in Immune Response (GO:0002718)
Species: Homo sapiens
Database: Enrichr library GO Biological Process 2026
Set type: genes annotated to a Gene Ontology biological process
Resource: http://www.geneontology.org/

Genes (28):
TRIL, LILRB1, TRPM4, CCR2, LACC1, INAVA, DEFB131A, IRF5, TNFRSF1B, APOA2, SLC7A5, BTK, TRIM6, IL10, CLC, SPHK2, PKP3, TNFRSF14, NOD2, F2RL1, SCIMP, FFAR2, FFAR3, CLEC7A, LAPTM5,
TNF, APOA1, WNT5A
